central nervous system maturation
Canis lupus familiaris, Gene Ontology annotations

A developmental process, independent of morphogenetic (shape) change, that is required for the central nervous system to attain its fully functional state. The central nervous system is the core nervous system that serves an integrating and coordinating function. In vertebrates it consists of the brain and spinal cord. In those invertebrates with a central nervous system it typically consists of a brain, cerebral ganglia and a nerve cord.

Identifier: GO:0021626
Parent terms: is a anatomical structure maturation; part of central nervous system development
Child terms with annotated genes: hindbrain maturation (1)
Aspect: biological process
Evidence codes: IEA electronic annotation

Genes annotated directly (2):
- CX3CR1 (C-X3-C motif chemokine receptor 1): involved in, IEA
- ATP6AP2 (ATPase H+ transporting accessory protein 2): involved in, IEA

Further genes annotated to more specific terms (1):
CEND1
